KLF11 (KLF transcription factor 11) (part 1 of 4)
Homo sapiens, TFLink, small- and large-scale evidence

Targets (11004):
PRPS2, RAP2B, CHD3, TFG, MYOCD, CAMK2D, PKM, CDCA5, ZNF512B, LATS1, ARL2BP, P4HB, EIF5B, ABI2, PSME3, POLR2C, ABCE1, PEDS1-UBE2V1, FBXO4, CD274, DOK5, RNF44, PLAG1, NFATC3, GON7,
NRBP1, SPOCD1, HSD11B1, ISG20, MICOS13, PLK4, RAVER1, HMOX1, PSMG2, HERC5, SMURF2, CCT3, KIF22, ASPSCR1, H2AC11, CES4A, CDK11B, RAB3IL1, ZBTB35, BTBD6, CHPF2, PSME4, MOB3C, MFSD2A, PAPSS2,
AAR2, NIBAN2, C8orf88, ACVR1C, PGK2, TENT4B, C2orf15, SPDYA, LARGE1, PCSK6, CTCF, GUCY1B1, MYBL2, SUPV3L1, NUP88, EDRF1, MIS18A, TAF4, KLLN, PTGER3, RPL7, FOXN2, HERC1, ASS1, LUC7L2,
NDUFB7, PLLP, TGFB1, NUMB, ANKRD39, SPINT2, HEATR5A, TXNDC5, GMCL1, INF2, COX20, SLX4IP, NDUFS8, DNAH2, SLC71A2, ZC3H7B, OGFR, HECTD2, RPAP1, RTN4, SLC29A1, ORAI1, CXADR, CYP4B1, MRPL40,
ZBTB34, ARHGEF9, SUPT16H, POU2F1, KDM5B, EI24, TRIP12, L3HYPDH, NRN1L, GSR, ZBTB41, IFI27L2, UQCRC2, GRAMD1C, DRAP1, NPL, ESAM, NAA15, CCNY, RFXANK, GLOD5, UBE2Q2, COMMD1, GRAMD1A, NPC2,
GCC1, CLDN7, SETMAR, EPHB2, PRDM10, NEK2, SLC7A7, ENKUR, TIPIN, SF3B2, RELB, SH2B1, ZNF704, SLC15A4, METTL21A, PTBP2, SHQ1, USP25, HTT, SP100, BCO2, TRAIP, TSG101, TAF6L, IMMT,
TUT4, THNSL1, MTERF1, CES1, SPIN3, MARCHF2, CLDN12, KLHL20, WDR4, BCL6B, ZNF444, AHDC1, NFXL1, LENG1, NFKBIZ, PDK3, ASB3, SPRY1, LMNB1, SPA17, HNRNPU, CNPY2, BCL9, ELN, MAP3K8,
EFR3B, FIP1L1, SEMA4A, RAB31, PGAP1, IFT140, SMU1, ZNF592, CEP126, CCNK, SH3BGRL, SERINC1, ZNF763, TRNAU1AP, LSM10, TMEM14C, ITCH, INTS5, FOXP1, RYK, ANKRD52, CORO7, PFN4, IMP3, ELANE,
TFR2, RUSF1, ARHGAP22, KIAA0319L, RPA1, PREPL, POLR2B, RRAGA, SACK1G, MYL6, ALG3, SPTBN4, FGFR1OP2, ZNF331, CHMP4A, ARL16, EVA1C, FERMT1, ALG14, GPHN, TMCO6, DENND4B, NPPB, TERF2, CPLANE1,
STX11, ZMYM4, TEX2, CACNA2D1, MCM9, SBNO1, VAPA, ZNF45, C12orf57, TUBG1, WWTR1, SPATC1L, ENSA, AXIN1, STAU2, SIK2, CBL, TCAF1, LMLN, METTL25B, NPR3, STRAP, VPS33A, VCP, SIRT3,
SAMM50, NAA60, KLHDC2, SNPH, CREB3L2, IFI16, ZC2HC1C, GOLGA8B, ACAP1, YBX1, DTX1, DHRS9, FAM8A1, LSM1, STEAP2, CHMP1A, EHD4, KRABD3, VOPP1, AASS, PUSL1, COL16A1, SOS2, IFI44, SYNGR2,
SMAD6, ESYT1, ESRP2, COL15A1, GDF15, MIEN1, NOM1, PPP1R13L, GTPBP4, GPR158, MRPS11, ST13, ZBTB37, FKRP, NR2F2, ATP6V0E1, PRC1, SMNDC1, KIAA1586, CDK16, MLF1, ANKRD26, KATNAL2, IFNAR1, GINS1,
PTPRM, SNX18, RIC1, NUP62, CCDC159, ZNRD2, RTN4R, RIF1, SMAP1, ZNF432, C1S, IDI1, LIG3, WDTC1, PREP, FUT5, HIP1, KCTD2, C8G, UBE2W, COQ10A, SHC1, THAP3, POLR3G, MRPL10,
CAMK2B, KLHL6, MEGF6, POLR3E, MXD1, ENTPD6, SOCS5, GPX8, BLOC1S3, YTHDF1, DUSP7, LETMD1, DNA2, FOXC1, RRP9, GRB7, BECN1, MICU3, SMARCA4, SUPT5H, FAM110A, NDUFAF5, RABGGTA, LSM4, RGL2,
CLPTM1, SCAMP2, CYSRT1, COL27A1, MFSD12, RPL23A, MICAL1, LAMTOR1, WBP11, IGSF11, USP31, PSMB5, DUSP22, PRICKLE1, GLRA1, CPB1, POLR1H, MIA2, TOP3B, PAPPA, ATXN2, UBASH3B, FSD1, AHCYL1, LDB1,
TXLNA, PIGL, ROGDI, CCDC88B, COMMD5, GOLT1A, MST1, VARS1, CHCHD6, VEGFA, PPP3R1, MYH10, RCAN1, MAPK8IP2, SIRAL1, CALU, FSIP2, VPS51, RNF4, EIF2A, TMEM259, N4BP1, TRIR, RPAP3, TMEM161A,
PHETA1, RPN2, MARCHF3, TSEN54, LPAR2, YLPM1, ALYREF, MTG1, ALDH6A1, RUFY1, DNAJC7, TSLIG3B, PPFIBP1, ZNF789, CP, NKAIN4, SLC8B1, TMEM126B, AXL, DARS2, TRIM37, TREX1, SOWAHC, ODF2L, LGMN,
JRKL, RGS20, H4C1, KLHDC1, NT5C3B, CRK, LRP11, ATP6V0A1, AIG1, OTUD6B, GNB1, ZNF426, CTSA, LYNX1, SYNRG, DBF4B, ACOT8, BIN1, VASH1, RNASEK-C17orf49, CTSB, ENO1, DERA, SPATS2, SIL1,
ATP7B, SLC16A2, TMEM201, FOXA3, STK24, ZNF843, SH2D3C, OCA2, ZBTB4, PEX11B, TPPP3, GOLGA1, CCSAP, SCAF11, ZNF777, CDC42BPA, DDX24, NAPB, IGFLR1, ELP6, GTPBP3, TMSB15A, SFI1, SMPD4, IQGAP1,
MRPS18C, BRCA2, COPS7A, MICAL2, ZFYVE1, COA6, PFDN4, LINGO1, DNMT3B, AWAT2, NCK1, ACAD10, GOLM2, SPTAN1, FOXO6, EXOC6B, ITGB7, EMC7, ZAR1L, DNMT3A, BLOC1S1, IFT52, CYB5A, COPRS, METAP2,
EHMT2, FAM91A1, ZBTB33, SEC24B, ARHGDIA, CLASRP, DNAJC17, CNR1, APOC4, STAP2, SPEF2, MTTP, POLR1C, RDH10, NEMP2, UTP11, NRL, TCTN3, COMT, PAQR9, TMEM35B, HECTD1, DAAM1, CENPE, MTAP,
FBXW7, EDC3, ARPC5L, ATP6AP1, MTCL2, TCEA2, ZHX1-C8orf76, ZBTB24, MRPL32, SCYL2, MAF1, ZNF557, JAM3, USP7, HBG2, SDCBP2, ATL1, NTSR2, SH2D7, ATP5PD, SPAG16, CASP2, KIAA0408, ZNF439, ADCY7,
TMA7, ZNF792, STIM2, HECW2, PRIM1, FASTKD4, ECI2, VRTN, PLEKHA3, TSC22D1, ACBD5, ANKRD11, NQO2, JMJD8, MYCBP2, ALOX12, CTPS1, ZNF678, TLR3, GPC5, LARP1B, ARHGAP23, CELF3, EIF1AD, RPLP1,
EXO5, SPATA2L, MTMR14, TGFB1I1, SNRPD2, MACROD1, ERAP1, ELOVL5, GNA11, DNAJB5, GSTO2, FADD, RNF41, LRRC41, PCMTD1, NHEJ1, KHK, RYBP, RCL1, PIK3R1, SH2D6, ZFP90, CHAD, ATF7IP2, MPDZ,
RALGDS, COQ10B, UTP14A, LRATD2, ADAM15, PLPBP, EXOSC4, INSIG1, RPS14, TMEM70, ZNF510, MORF4L2, PIGP, TM2D1, SRPRA, MAML3, RAN, TBK1, VPS13A, SGSM2, SMC5, ETF1, ALPK1, FAM43B, MPV17,
BCAR3, SNF8, PPP1R9A, ACOT13, FBXO3, MAST3, SELENOF, RNF227, BORCS7, CSRP1, CCNA2, HMGA1, PGM3, MISO1, RPL3, ZNG1B, DMAP1, ZBBX, F10, MAN1B1, GLRB, PAPOLG, CCDC171, SMIM8, PLAGL1,
ARHGAP10, PHF20L1, AREG, PAFAH1B3, PDCD1, STXBP3, C15orf40, CHKB, BUB3, MBIP, RNF26, AKAP17A, NPTN, CDC27, RHOU, REX1BD, HELQ, H1-1, MRPL52, CBLL1, KMT5C, LRRC42, TRMO, CAVIN2, NDUFC2-KCTD14,
ZNF275, FUT8, ATP8B3, GALT, FANCM, KIF12, AMIGO1, ZNF256, PRR18, TIGD4, IRF3, CORO1A, DDHD2, ATP6V1G1, GSDMD, CTR9, NR0B2, TNFRSF10D, NHERF1, ZNF696, SDHA, RAP1GDS1, SAMD11, GLIPR2, EYA1,
ZNF142, SLC39A14, ARSJ, S100PBP, CPSF7, FMN1, CNGA1, SEPTIN10, HDAC10, FAM234A, ZDHHC6, NUDT4B, FA2H, SLC23A2, RALB, MRPS6, PPIL1, WDR83OS, ZNF675, SETD4, ACO1, EIF5A2, ZNF44, FUT3, GPHRB,
PHKA1, COPG2, CTSL, IL33R, POLE4, TRIM3, MXRA7, KLF16, OTUD4, KAZALD1, CNOT9, IGHMBP2, MED26, ZNF565, SMARCC1, CYFIP2, MED8, ZNF563, GCC2, DNAAF3, PCTP, SPIRE1, SRRM5, SNAI1, LBH,
ZNF578, ZNF233, GALK2, MAEA, BCAP29, C14orf132, SMG8, CEMIP2, MID2, UBTD2, NAT14, TBP, KHDC1, IRF1, NCAPG, PRDX2, UHRF1, PHLPP1, NKX3-2, DHFR, ARG2, ZNF787, RGS19, C1orf74, ADAT1,
TRPT1, GTPBP6, LEMD3, RADX, MEF2B, SRPK1, ZNF221, NOL11, PALLD, DCTN3, KRT78, RAP1A, CCDC137, SCN5A, ELAPOR2, EMC8, CCDC169, TMEM59, GAS1, SCAND1, ABCB9, WRNIP1, TCP1, GRPEL1, UBE2L6,
NRP1, SSB, APOB, PRKAB1, STRIP1, LPIN2, STK11IP, PTP4A1, SLC7A6, COX19, SYF2, EXD1, SEC11C, SH3BP2, MCEE, HSBP1, SPAG17, NSFL1C, TRMT2A, NUF2, PRKAG2, TUBG2, SCRN3, BCAS3, MAGEE1,
ZNF285, COX6A1, ZNF511-PRAP1, PANX1, BLOC1S2, RAPGEFL1, LRRC28, PTCD2, SMG1, NUDT5, COQ7, CNNM3, RILPL1, TRPV4, ERVMER34-1, ELOB, ENPP3, CDKL4, EGLN3, SULT6B1, DCLK1, ZFAND5, LIAT1, G2E3, PDZD2,
VPS50, ZNF254, CABCOCO1, TTC28, ETV5, ERCC6, TMEM8B, MATK, ATF3, BEX2, ZDHHC2, TRMT10A, CAMK2G, DXO, FNDC4, ZMPSTE24, ILRUN, MYO7A, DNAL1, RNF138, MEAK7, PPP2CA, LMO4, TOMM70, FSCN1,
SAXO1, RHOF, NBN, TBC1D24, FKBP2, CFAP96, KMT2C, ANKRD13A, ATP2C1, DHX58, ABCC1, TTC17, ADSS1, ENTPD3, NMBR, POLR2H, ENHO, EFCC1, NDUFS2, OGA, SLC12A1, GCDH, SERP1, PEX7, PI3,
INTS2, ARHGAP26, DIABLO, DYNC1LI1, NME3, TENT5B, CENPBD1P, TMED9, FGF18, DNASE1, ARL6IP1, DCK, SNAPC1, ZNF407, NR1H2, UBE2F-SCLY, SEC13, FAM20B, PTGES3L, FIBCD1, MAP2K1, RELT, TNS2, PIBF1, GOLGB1,
FAM168A, TIMM50, EEF1AKMT4-ECE2, VAMP7, SIGMAR1, OSR2, WDHD1, PSMD10, LRRCC1, H2BC15, MORF4L1, MYADM, ADCY5, ORAI3, RNF157, CFAP44, ABCA1, UNC93B1, PUS7, AFG3L2, CDCA7, ITSN1, KDM8, MGAT4B, PARP16,
PGLYRP2, CDH24, CCN2, MTOR, TMEM39B, SNX30, MMP28, MFAP3, SEMA6A, FBXO38, BTBD19, TAB3, BICRAL, UTP3, GPANK1, TLCD3B, BUB1, MAPK8, RIPK1, WFS1, FANCB, KCNB1, HMGB3, ATP10B, ATP6V1H,
USP32, ALKBH3, ACSS1, PRKCI, DOK1, ABLIM3, RSRC2, TGFBI, CXorf58, LMO7, ABHD14B, NBEAL1, CUL9, PIP4K2C, IPO8, LXN, TAF6, TMOD3, LAPTM4B, EEF1AKMT2, PLRG1, SEPTIN1, SPRYD3, RTBDN, P4HA1,
UBALD2, PIWIL4, USP19, ZNF740, ARMH3, DNASE1L1, ARL6IP6, TM2D2, IRF6, ZFAND1, PCDH10, DENND3, RBMS1, HARS1, NEIL3, CHCT1, POU6F1, ANKRD29, CLN3, ACAA2, KIAA1328, RAB7A, ZNF440, RCAN3, PEX16,
LSM8, GPER1, RNF103, MSL2, CLCN7, ZNF595, MTDH, PRRT2, PIK3R2, GFM2, NMT2, BCLAF1, NFKBIB, DYNLT2, ZNHIT6, WASF1, SYNPO, CHMP1B, CPLANE2, COX15, ELOA, ZNF660, RELA, UTP15, KCTD14,
ANKRD36B, GBA2, FHL1, CREB1, ARSD, NDRG1, ANKLE2, KATNIP, FZR1, SMARCAD1, PRKCG, METTL9, RAI1, ARCN1, TRIB3, IFT81, DPYSL3, IGF2R, CD40, ATL2, CINP, OTX1, MED23, CLEC3B, POLD2,
EFNA4, HADH, TBCE, KIAA1958, CALR3, GARRE1, RPS10-NUDT3, GPR19, CCNJ, SLC2A9, INTS3, EIF6, PDE7B, CDK7, DNAJA2, PLTP, OLR1, MSH2, C1orf21, BCL10, FKBP10, DPP8, CNTFR, SLC31A2, PPIG,
RSRP1, RNGTT, TLE4, ZNF652, G3BP2, WDPCP, COPS2, KLHL5, FNDC7, CTDSPL2, C6orf62, SYTL2, TNFSF9, TBC1D9B, ROCK2, DPYSL4, NUP37, NBEAL2, YWHAH, HAGHL, HPS1, CENPQ, TTC9C, MRM1, IRF8,
RBM47, PDCD7, METRN, ZBTB45, REPS2, ZNF235, METTL13, MAVS, PALB2, FAM219B, DOC2A, AARS1, FAM156A, RPS19, MDK, STX1A, TCAF2C, HNRNPH1, ATG14, ANKS3, MFSD11, XYLB, ABI1, SEC14L4, LRWD1,
FOXK2, HECTD4, PTP4A2, UBFD1, ZSCAN18, TMTC4, CCDC125, ELOF1, NRBP2, ARPC1B, WDR70, CNBD2, BRI3BP, TMX2, DCAF6, SLC45A3, PITPNC1, ZNF341, ACTR8, CIZ1, ACER2, ZNF644, BTG3, IPPK, CEP44,
EML3, NCAPH, ZNF732, MAGI3, TOP1MT, MAP3K10, ATP11C, NBPF1, ALOXE3, ANKRD7, RRP1, UBE2B, ALKBH6, BIRC5, DNAJC25-GNG10, EXOSC7, MCUR1, ZNF169, SLFN5, GALNS, AHCYL2, GOLGA5, SNRNP70, COPS5, WBP1L,
TIRAP, DMWD, DYNC2I1, HNRNPH2, TBCA, SLC25A36, ZFP36L1, GATD3B, PMS1, SLC35A2, FAM161B, SLC66A3, STAMBP, ATAD3C, DGUOK, LYAR, ZNF772, TIPARP, CDRT4, ZCCHC9, C1orf52, RAB11FIP1, UBE2R2, ITSN2, FRRS1,
RPRML, GEN1, OGFOD1, SLC6A9, ATP5F1B, ZNF670, SNX12, FNDC3B, UPRT, HCRTR1, APOA1, TEAD1, GALNT12, C2orf42, NDUFAF1, KIDINS220, LIMK2, CUL4B, SRSF4, YTHDF2, KNOP1, TULP3, MGST1, USF1, XPO6,
AIMP2, RAP2A, CCHCR1, TXNDC11, VIPR1, TEF, ALDH18A1, PPFIA3, IL11RA, TEN1, SGF29, RALGPS1, SLC12A5, PIGC, RHPN2, IQCB1, B4GALT3, LIPT2, TARBP2, TAF12, AMOT, PJA2, PPP1R7, CLN8, ZNF717,
BBS9, GPATCH8, SLC41A1, HUS1, ZNF608, RNF19A, RAD9B, TLCD5, CYRIA, MAGOH, ABCA3, FASTKD2, ZNF710, MPZL1, PLCXD2, SMAP2, MPC1, KIF27, USP48, UMAD1, PIP5K1C, SBF2, CD63, EDA, RDH5,
RGMA, SLC43A2, TMEM248, CLDN5, PRKD2, NOX5, DCAF1, ZNF333, MAPK6, RNF38, ZFAT, SDR39U1, CC2D1A, ZBTB17, ANKMY1, ENGASE, LYRM4, GPNMB, ZNF132, SERINC2, DIDO1, ZBTB22, UTP20, HS2ST1, GLS,
ORAI2, KIAA0232, C5orf22, PUM3, DHX29, SPR, DLL4, KIF1C, GLT8D2, POLE3, DHODH, EPB41L3, MAPK7, ASXL1, LANCL1, MISFA, DNAJA3, MCM10, SKI, PRPF18, HNRNPUL1, PIH1D2, NBPF15, ZNF514, SRRM2,
CNEP1R1, ATP6V0C, CCM2L, IFT57, INTS11, NDEL1, SLC17A5, MTARC2, MRPS18A, VPS25, ZNF318, TCP11L2, LUZP1, RLF, CHMP7, GGNBP2, RAB18, APRT, D2HGDH, CENATAC, IQANK1, CRY1, DDAH2, FOXQ1, IFIT1,
RAB11FIP5, CCDC59, CTDNEP1, KIF11, ZNF641, TBX3, LBHD1, ACSL1, RRAGB, C18orf21, DDX46, PDZD8, DNAJB12, RELL1, SPOP, PDCL, ABCC5, KCNK12, IFT122, TREX2, MYSM1, MROH8, CCNB2, LPCAT4, ZFAND6,
CACNB3, STAC2, H2BC18, PPP2R1B, PLEKHF2, TEX264, NIN, BOLA3, MRAS, GHR, ECHDC2, PABPC1, UROD, ZNF841, ZNF165, PES1, HOXD8, HS1BP3, LAMA4, ECPAS, CEBPD, FBXO6, CLOCK, SENP8, C18orf54,
LRIG3, ANKS6, PSMD6, CYP2R1, TPBGL, TNFAIP1, RPIA, PCP4L1, XRN2, RPL14, NOP2, ZNF143, USP8, ERCC3, SLIT2, ZNF347, VPS28, GPRASP1, LBR, CERS5, NAB2, PIAS4, ABLIM2, KMT2D, CHIC2,
SCAI, BCR, RAB23, TAF1D, RRAS, SEL1L2, ZFP69, CNOT6L, CYBRD1, TIMMDC1, GBA1, HAX1, DCP1A, ALDH2, TMEM121, OXLD1, CYP2J2, NDUFS6, HSPA1B, RNF2, CTBP2, MASP2, CEP68, NR4A3, ID3,
KANSL2, LACTB, USP9Y, ARFGEF1, BAIAP2L2, CETN2, IER5, CCDC97, TMEM161B, HSPB7, MAZ, SH2B3, ABHD18, MAP6D1, SUGP1, PLIN4, SLC25A6, MTHFD2, MAPT, COG5, MTMR9, TMSB15B, SEC31A, EIF4EBP3, IFITM3,
CD8A, CIRBP, WDR5, OSGIN2, TSNARE1, SEPTIN7, LRFN3, PKN1, PSD3, ATAD2, RTKN2, ZNF320, YPEL2, DAXX, DHDH, PCDHB13, BET1, BIRC6, QTGAL, TRABD, MEPCE, ACIN1, RO60, STAC, BTN2A2,
CDK5RAP1, PAXX, ICE2, ATXN10, UBA52, PSME2, NUCB2, DCAF16, HPN, FGF17, MLXIPL, ATG16L2, LDHC, PPIP5K2, GPT2, MSRB2, P3H1, GRK4, EAPP, ATXN1L, SLC39A3, GLYCTK, ZNF415, CFAP73, ARL10,
DGCR6L, RALBP1, POPDC1, BCORL1, CCDC127, CACUL1, SAMD9, MCM6, FUNDC2, PPP4R3A, MNMIP1, TK1, AARSD1, PLS3, SSC4D, GNAQ, ADGRL1, RPL4, TMEM209, UGGT1, DRC12, SEC24A, MRPS30, NCOA1, IMMP1L,
DDX50, PTGR3, ATAD1, MARCHF8, HEMK2, STK25, TLCD4-RWDD3, SF3A3, CBX3, KAT8, TYK2, CISH, AKR1A1, SOX9, TSLIG2, IPO13, CEP250, SKAP1, ANXA2, RCOR3, GSPT2, GRAMD2B, KLHDC4, RPS3, UQCRB,
CHAC2, NOSIP, SDHB, ERCC6L2, TMEM67, EVI5, NAMPT, SLC66A1LP, ARHGAP45, ACCS, TSTD1, MCC, RCC1, EMD, GADD45B, BPGM, NOLC1, MRPL33, TMEM9B, GSS, GOT2, ACYP1, XPR1, PBX1, GNA13,
GPR157, CCDC89, JMJD1C, CC2D1B, ITGA2B, ATF5, PRMT9, CCDC9B, UIMC1, IL34, ALDH5A1, DBN1, CIAPIN1, POLR2A, TFPI2, IFT38, ITPRIP, ZNF486, GPRC5C, CHIT1, RREB1, ACO2, FBXL20, C1orf53, GOLGA3,
GEMIN7, E2F7, GPC2, PLK3, SCMH1, MMP14, ZNF788P, UBXN4, FNBP4, HNRNPUL2-BSCL2, PNKD, MKNK2, SHC4, PRICKLE4, SEC22C, LRRC63, PAICS, ZNF343, CSTPP1, PACRGL, IPO4, WASHC3, NOP16, ANAPC5, CAPS,
FAM20A, TEX30, LPL, TIMM44, METTL26, PPIC, SELENOK, POFUT1, STPG2, REXO4, ZFYVE26, ANGPTL1, SALL2, CYP26B1, H2BC3, TAS1R1, SBDS, SDCBP, SIMC1, TRIM26, PALS1, HRH3, TPT1, GPR62, UBA6,
EIF2AK1, ALKBH4, ACADM, MAGIX, NANOS3, AMIGO3, ZNF668, PTPN1, PFDN6, PELP1, CCDC85A, MARCKS, AP2S1, STX7, CPNE3, BRD4, PNPLA8, ARL4D, LRRC74B, TSNAX-DISC1, CNTN2, MLF2, ZNF28, SAFB, ATOH8,
C7orf25, RABEPK, SNUPN, TEX38, LMAN1, MAML1, SRRD, CDH12, ODAD4, UNC13A, TRIM41, SLC2A13, AGAP3, LARS2, MIER3, CNOT10, DNMT1, NUB1, DPH2, SEZ6L2, ORC6, EXTL3, CADM2, VPS9D1, TTC16,
VPS35, ERRFI1, SPACA6, ATXN7L2, MRPS24, ZNF891, CUX1, BRWD1, PRELID3A, CFAP221, CSNK2A1, FBXO27, TYW5, SFXN1, EVA1A, CLSPN, COL5A3, EDEM1, PIGW, CTSO, SHOC2, PKP2, USP24, PLPP2, OGDHL,
TSTD2, SPRY4, CANX, F12, TRPA1, SLC9A2, PROSER3, APBB3, WDR24, COPS3, TUBB, EMC6, PPIL6, BRAT1, SETD2, RAP1GAP, TOX4, LYSET, NTHL1, C2orf68, ZNF71, LAS1L, NECTIN2, MNT, HIVEP2,
BUD31, ZNF239, SPATA24, H3C1, HSD17B6, HARBI1, IL5RA, PPP1R37, CCPG1, PLXNA4, PDCD6IP, TMEM179B, RPS6KB1, AKR1C1, INTS9, COG7, FNIP2, PAQR4, MINK1, CGRRF1, UBTF, NUMBL, TRPM4, BCKDHB, NPHP3,
ANO7, PFDN1, ZEB2, ZNF503, NFIC, FLNB, CYP46A1, AGPAT2, RPL35, C22orf46P, LCOR, LMBRD2, PINX1, CCDC112, CTXN2, YES1, SLFN12, SLC16A11, MGAT2, PELI1, YEATS4, TICAM2, LCAT, TMTC2, GLIPR1L1,
ATP5F1D, CYP39A1, TGFBR2, DNAI3, PARP4, AP3M1, DEPDC1, A2M, DNAH11, NR2C2, CSNK1G3, KLC2, CHTF8, AKAP1, RBFOX2, PPID, HMBS, PHYH, TFRC, CABIN1, STX16, LINS1, PPP1R10, TMED7, POLR2E,
EPM2AIP1, RHOB, AGFG2, NME9, ARHGEF10L, PANK2, BLM, NBL1, CCNYL1, SECISBP2L, PYURF, DHPS, ATP23, AMD1, STUB1, TRMT61A, TRAK2, SAT2, SRRT, KDM2A, ITPRIPL2, GDAP2, GABRE, EN1, TYW3,
RAB13, VDAC3, MED17, PLAGL2, CDC73, COX18, EMC4, SERINC5, DDX1, RIC8B, TP53BP1, ANKHD1-EIF4EBP3, PDE7A, PPOX, ZBTB38, HYAL3, CALHM5, DNAL4, LRRC40, FBXO44, DCUN1D5, CRIPAK, NEURL1B, SPG11, TARS2,
KAT6A, SELENOP, C2CD5, SKA3, KLF14, ALK, GCN1, BRMS1, FGF2, MAP7D1, OLFM1, LINC02693, AKIRIN1, CCDC82, PARVG, SDC4, C17orf107, FAM237A, THAP6, MRPS12, YY1, KNTC1, CHCHD3, SP140L, EIF2B5,
CUTA, PCGF5, GOPC, DONSON, DCTN5, AIP, MAP4K4, ARSA, TEX54, ITGA3, TNS3, PAH, RBBP4, MLXIP, MALSU1, FAM13B, LGALS12, RABEP2, HEBP1, MIOS, MRPS26, SAMHD1, LRRIQ3, RSL24D1, CBX7,
FZD2, APPL2, GSTA4, H2BC4, TTBK2, XPO7, GRWD1, XPC, MED16, UNC80, PCDH18, IFT20, KIF4A, UBE2M, CEP41, SPDL1, PARP1, APEH, ARL15, RNF220, ZNF148, ABR, SLC12A2, PANK1, PIGQ,
WARS2, PTCH2, PRTG, LRBA, LETM2, SPATA20, PLEKHM1, IRX5, SH3GLB2, METTL2A, ZNF483, CLHC1, DYRK1B, TBC1D2B, TNFRSF10C, FLACC1, HSD17B11, KCNIP3, FAM221B, ENTR1, CUL7, C22orf39, KDM1A, BTBD1, LTA4H,
VPS45, ZNF215, SEMA3G, NLN, RPE, NUDCD3, UBQLN4, NNMT, EDEM2, PRPF39, CD37, ALDOC, ZCCHC4, ANKEF1, GET4, NPAS3, TENT5C, CFLAR, C2orf81, STAM2, PABPC5, TUBGCP6, UBE3D, CLDND2, CHRDL1,
MB21D2, CCDC66, DLG4, TCF19, SLC40A1, FGD4, ZSWIM8, PCED1B, SNX1, PLBD2, LTBP4, NFKBID, MED9, TSR3, CREB3, RAB26, CHSY1, ARRB1, SRRM3, TBC1D23, PTPRS, GLRX5, ACRBP, SEMA7A, PHYKPL,
WWC1, SCGN, TMEM220, SLC49A4, GKAP1, FASTKD1, FOXL1, FAM3C, ACTR5, LETM1, ZNF674, NUS1, CBX8, KIZ, SLC1A5, ZNF680, OTUD1, SNCB, TSGA10, AGFG1, SS18L2, LRCH4, IDH3B, APLP2, SYDE2,
TRIM59, CDYL2, ZNF512, RWDD3, SHROOM1, YDJC, NOXA1, LATS2, TSPAN1, CEP128, TMEM11, FER, UHMK1, ZNF580, HTATSF1, FBXO7, HTR1A, RGCC, ZNF442, THAP5, CWC27, BRME1, CREB3L3, ZNF681, EIF1B,
KLHL17, WDR62, POLB, ELOVL1, DYNLT3, APOM, SHARPIN, PPIL4, LRRC37A3, FUT4, MIDEAS, IFT43, APOOL, PIAS1, RCN3, MAP3K14, ATRN, RBM39, IFFO2, ST3GAL5, MYLK, DCPH1, TTC39C, ARL3, TRAJ56,
EIF2S3, DEMA1, RPN1, EFHD2, PGRMC2, N4BP2, MRPL35, BHLHE40, EFNA1, LRRC57, ABHD2, FNBP1, CSTF1, FGF11, TIMELESS, SUGP2, TAPBP, RILP, LRAT, IFITM2, KDM1B, ZNF211, BDNF, GSX1, DEPDC5,
ZNF791, FBXO5, ARHGEF26, TRAPPC14, C4orf46, PRRG2, IRAK1BP1, NDUFA3, SYN2, DUSP18, PAQR3, YIPF1, ZNF441, LDAF1, INTS6, NADSYN1, OSGEP, RBM28, RHOBTB2, CSAD, MID1, TIMM10, ZNF548, DEDD2, GPHRA,
PRPF6, POP1, VRK2, MAPK1, IPO11, ST6GALNAC5, SLC25A16, SOX12, REEP5, ST6GALNAC2, CDKL3, C3orf52, ZNF277, DEAF1, LRP1, IP6K1, TIMP2, GALNT11, TMEM116, DLG2, CHID1, IRGQ, PRMT1, MID1IP1, UPF2,
MRPL18, SMURF1, SARS2, B4GALT4, CCNT2, AKT1S1, VMAC, PDS5A, ADAMTS15, CREG2, TRAF2, ZNF467, NREP, FMNL2, DAD1, CYB5D2, GPC3, HES1, C21orf58, MICOS10, EPAS1, RGS17, WDR73, SLC35C1, PARP12,
TMEM255B, NAF1, WDR81, PKP3, PRKCE, PLCE1, EHD1, FAM135B, KYAT1, TMEM203, VMA12, ARHGAP32, LOXL1, POU2AF1, ITGAE, ERC2, SNRK, RALGAPA1, PYGO2, PDXK, CAP2, SECISBP2, ZNF2, ZNF263, C1orf216,
DDX56, NENF, ARID1B, CMC2, ING2, ARF5, LYSMD2, SNX13, PDRG1, C15orf61, APLN, KATNBL1, KALRN, ZNF587B, ADIRF, ALKBH2, FSD1L, VPS37C, CCAR1, TEX10, RAD51B, DCTN2, SF1, MTX1, TNKS,
VWC2L, ST7, ZNF576, PTGDS, SPRTN, KRABD4, PRPF4, DOCK1, MAP1S, KLHL25, UBQLN1, ZC3H11A, QNG1, PIERCE1, RIMS3, PI4KB, EIF2B3, ZNF17, KCNQ4, SYAP1, SEC11A, PRDX3, RAPGEF2, HSD17B12, SLC25A20,
HMBOX1, ARHGAP28, TMEM39A, CPED1, PPM1N, PLS1, FAM241B, DECR2, SNAP47, STAG2, ADCY3, PPP2R5C, PITHD1, FXN, CARD16, LPXN, BRMS1L, TDP2, ZMIZ2, MKRN2, MAOB, POU3F1, VMA22, PLIN3, TOMM5,
RBM25, CDPF1, TIGD7, SCAF1, PTPN23, STEEP1, LYRM1, ASPM, PIM2, BLTP2, PLEKHM2, SETD1A, ELP5, RNF13, CGB7, RANGRF, UTP6, URB1, PCF11, NDST2, ALG10B, PWWP3A, SPG7, EME2, CDAN1,
BMAL1, APOBEC3D, MBOAT1, POLI, IREB2, DPYD, WDR1, FAM120AOS, AKAIN1, APOD, SRXN1, ZNF253, ADD3, CDC6, PDE4C, CBX1, SNX2, LIMK1, ZNF622, THOP1, SLC44A1, TNFRSF21, EPS8L2, COPE, DPY19L1,
FZD8, LHB, ATP1A3, CDKL2, FAM241A, RPUSD2, ECE2, MRPL11, DENND1B, PITPNA, GNS, LNPEP, DAP, TOMM40, CEP70, NEK1, SZT2, FSTL1, SLC35A4, CCDC51, CCDC47, GSTK1, KIFC2, RBPMS, EPM2A,
HOMEZ, MCMDC2, BRD8, MX1, GCFC2, IL1RAP, ST6GAL1, NEURL4, TBC1D19, PCSK9, HDAC3, TRAPPC3, LARGE2, KCNQ2, UQCRH, GMPS, SLC5A6, INHA, PSMB7, ZFHX3, NGEF, PORCN, ZFTA, RAD21L1, NOP10,
PHF1, DCAKD, MASP1, URI1, SMIM10L2A, HSCB, MMRN1, EDC4, AGBL5, CD300LG, SMYD4, ATG4B, NUP133, DLC1, ART4, ZBTB12, KIF18B, RNF40, CCDC74A, TRIP13, ST3GAL6, SCCPDH, LRCOL1, ZNF625-ZNF20, VGLL4,
RALGAPA2, ZNF281, CCDC106, ESR2, PDE2A, SLCO5A1, EMC2, MUS81, CCZ1, POLE, RPRD1A, A4GALT, SLC38A2, STYK1, STX8, RDM1, DPH6, SPPL2B, SGCB, RSPH4A, LRRC49, PHAF1, DCUN1D4, SLC39A8, WAS,
AOPEP, COMMD4, ZDHHC16, TPD52L2, MAST1, FKBP9, NHLRC2, NELFCD, KCNH3, SNX17, ZSCAN16, SLC35F6, PDHX, TDH, SLC38A9, MAPK3, REST, TRMT11, PRTFDC1, ATP8B2, TSPAN6, MRTFB, PPP1R14A, LHCGR, SULT2B1,
MRAP, KCNMB4, SARDH, TTLL13, RPS23, CAMKK2, HNRNPR, PGBD4, HNRNPD, GLO1, ZFYVE21, NFATC1, VDAC1, MRPL3, OSGIN1, WDR35, DOCK7, PRKAB2, TP53I13, SFRP1, ZNF519, C2CD2, ANKRD10, ARMC1, YRDC,
DACH2, BRI3, NDUFB2, DYRK1A, JADE1, ZNF184, G3BP1, DHCR24, ZNF599, FGFR1, KRI1, TPGS2, KLHL21, ISCU, EHBP1L1, BUD13, DTYMK, STIMATE, DOP1A, IFI27L1, PPP1R14B, TMEM243, ST6GALNAC6, SP2, THTPA,
CREB3L1, DRC10, GTF2H2C, SYTL3, ZNF875, PRIM2, WEE1, MCMBP, CIB2, TUT1, VRK3, APBB1IP, POLR1B, ZNF836, TECPR1, ULK3, DDIT4, MAPKAPK3, FBXW2, OSBPL1A, ACACB, EVL, SS18, POLDIP3, TTC21B,
ACOT7, SIDT2, YJU2B, MECP2, GPX1, KAT6B, GPX3, TMEM54, CARS1, EPS15L1, SPRYD4, ALDH4A1, TCERG1, PWWP2A, GPR176, MARVELD1, TGDS, NUP62CL, MAFG, CHM, MMGT1, ZNF189, BTBD7, POLR1F, RAD52,
TECR, DDHD1, CDK2AP2, FAM3A, ZNF615, PTGFR, SF3B4, GTF3C6, C9orf78, ZNF558, ANXA2R, PTCH1, SRR, VASP, PYCR1, FYCO1, ABCC4, PPP2R2B, BLMH, IFI27, NOTCH2NLA, HIBADH, HR, ATG3, TKT,
KLF5, TMEM223, MTFR2, NSUN6, STYX, LHFPL4, UST, CHCHD7, METTL2B, MVK, CETN3, USP4, YIPF2, ID2, PHF11, DOT1L, IL5, SUPT4H1, TPRA1, MTMR12, AIRIM, COX14, VPS39, ETS2, HOXB5,
AGPAT3, FBXO36, RABEP1, COA8, YPEL5, NUDT4, RPL29, SRFBP1, ZNF232, NEDD9, UBE4B, TBC1D4, POLR2D, ABCA4, RFC4, TJAP1, MCL1, DHX36, SIRT2, CDC23, NEK11, SMIM20, CLCN6, CFAP58, RGN,
TAF9B, TOR1A, MPLKIP, PTPRH, PFKL, THBS1, TENT4A, MTHFSD, TBXA2R, ZNF783, CRTC1, ZNF813, CFAP69, DNM1L, ATF7-NPFF, PRUNE2, GATB, GCLM, NFS1, RDX, XKR6, C9orf43, SEC23IP, MFNG, CCDC148,
ZHX3, EIF4E, PPARA, INTU, ZNF354B, ATF2, NACA, SCLY, TMEM44, TOM1L1, CTC1, TBC1D12, VAMP3, FRMD4B, DNAI4, CENPA, COP1, HOXA4, ZYX, MAP6, CNN2, DCUN1D2, SCARB2, CARD8, NFIX
